# RNA NAD-cap (NMN-forming) hydrolase activity

Organism: Gallus gallus
Source: Gene Ontology annotations
Aspect: molecular function
Evidence codes: IEA electronic annotation

Catalysis of the reaction: a 5'-end NAD+-phospho-ribonucleoside in mRNA + H2O = a 5'-end phospho-adenosine-phospho-ribonucleoside in mRNA + beta-nicotinamide D-ribonucleotide + 2 H+.

Genes annotated directly (1):
- NUDT12 (nudix hydrolase 12): enables, IEA

Identifier: GO:0110153
Parent terms: is a pyrophosphatase activity; is a catalytic activity, acting on RNA
